negative regulation of phospholipase activity (GO:0010519)
Mus musculus, miEAA, GO Annotations indirect mature

microRNAs (2):
mmu-miR-1193-3p, mmu-miR-223-3p
